Disease: immunodeficiency 70
Species: Homo sapiens
Database: GenCC gene-disease validity submissions
Identifier: MONDO:0033542

Genes (1):
- IVNS1ABP (influenza virus NS1A binding protein): limited (autosomal dominant, Labcorp Genetics (formerly Invitae)) PMID:32499645; strong (autosomal dominant, PanelApp Australia) PMID:32499645
